# AG1295

Organism: Homo sapiens
Source: Probes & Drugs

Targets (8):
- RORC (RAR related orphan receptor C): biochemical pActivity 4.47
- KDR (kinase insert domain receptor): cellular pActivity 5.21
- PDGFRA (platelet derived growth factor receptor alpha): biochemical pActivity 5.27; cellular pActivity 6.4
- FLT3 (fms related receptor tyrosine kinase 3): cellular pActivity 5.96
- SMN1 (survival of motor neuron 1, telomeric): biochemical pActivity 5.3
- RAB9A (RAB9A, member RAS oncogene family): biochemical pActivity 6.1
- NPC1 (NPC intracellular cholesterol transporter 1): biochemical pActivity 5.9
- PDGFRB (platelet derived growth factor receptor beta): biochemical pActivity 5.19; cellular pActivity 5.21
